Organism: Mus musculus
Source: singleCellBase
Tissue: Foot

Markers, PMID 32877217 (2):
- Plp1 (proteolipid protein (myelin) 1)
- Prx (periaxin)

Markers, PMID 32877217 (2):
Lgi4, Ncam1

Cell type: Neural cells, Foot
Subtypes: Nerve cells 1; Nerve cells 2
Papers: Single-cell transcriptomic analysis identifies extensive heterogeneity in the cellular composition of mouse Achilles tendons
